Organism: Danio rerio
Source: Gene Ontology annotations
Aspect: molecular function
Evidence codes: IBA biological aspect of ancestor; IEA electronic annotation

Genes annotated directly (3):
- mc2r (melanocortin 2 receptor): enables, IEA
- mc3r (melanocortin 3 receptor): enables, IBA
- mc4r (melanocortin 4 receptor): enables, IBA

GO term: melanocyte-stimulating hormone receptor activity
Combining with melanocyte-stimulating hormone to initiate a change in cell activity.
Identifier: GO:0004980
Synonyms: melanocyte stimulating hormone receptor activity; melanophore-stimulating hormone receptor activity
Parent terms: is a melanocortin receptor activity
